Organism: Mus musculus
Source: miEAA, miRPathDB GO Biological process mature

microRNAs (1):
- mmu-miR-16-5p

microRNA set: inositol phosphate-mediated signaling
